Organism: Rattus norvegicus
Source: Alliance of Genome Resources disease annotations
Evidence codes: IDA direct assay; IEA electronic annotation; IEP expression pattern; IMP mutant phenotype

Associated genes (33):
- Alox12 (arachidonate 12-lipoxygenase, 12S type): marker via orthology, IEA based on ALOX12 (Hsa)
- Apaf1 (apoptotic peptidase activating factor 1): marker, IEP PMID:27748062
- Bax (BCL2 associated X, apoptosis regulator): marker, IEP PMID:26754107
- Bcl10 (BCL10, immune signaling adaptor): implicated via orthology, IEA based on BCL10 (Hsa)
- Bcl2 (BCL2, apoptosis regulator): marker, IEP PMID:26754107
- Casp3 (caspase 3): marker, IEP PMID:26754107
- Casp9 (caspase 9): marker, IEP PMID:26754107
- Ccna1 (cyclin A1): marker via orthology, IEA based on CCNA1 (Hsa)
- Ccnd2 (cyclin D2): marker via orthology, IEA based on CCND2 (Hsa)
- Cyp2e1 (cytochrome P450, family 2, subfamily e, polypeptide 1): marker, IEP PMID:27130490
- Fas (Fas cell surface death receptor): marker via orthology, IEA based on FAS (Hsa)
- Fgfr3 (fibroblast growth factor receptor 3): implicated via orthology, IEA based on FGFR3 (Hsa)
- Fto (FTO, alpha-ketoglutarate dependent dioxygenase): marker, IEP PMID:31923814
- G6pd (glucose-6-phosphate dehydrogenase): marker, IEP PMID:25446862
- Gsr (glutathione-disulfide reductase): marker, IEP PMID:25446862
- Gstm1 (glutathione S-transferase mu 1): implicated via orthology, IEA based on GSTM1 (Hsa)
- Gstm2 (glutathione S-transferase mu 2): implicated via orthology, IEA based on GSTM1 (Hsa)
- Hif1a (hypoxia inducible factor 1 subunit alpha): marker, IEP PMID:12193413
- Hmox1 (heme oxygenase 1): implicated, IMP PMID:23142244
- Ireb2 (iron responsive element binding protein 2): marker, IEP PMID:39565397
- Kit (KIT proto-oncogene receptor tyrosine kinase): implicated via orthology, IEA based on KIT (Hsa)
- Klk10 (kallikrein related-peptidase 10): marker via orthology, IEA based on KLK10 (Hsa)
- Mapk1 (mitogen activated protein kinase 1): implicated, IMP PMID:15944243
- Mapk3 (mitogen activated protein kinase 3): implicated, IMP PMID:15944243
- Mgmt (O-6-methylguanine-DNA methyltransferase): implicated via orthology, IEA based on MGMT (Hsa)
- Nos3 (nitric oxide synthase 3): marker, IEP PMID:18205898
- Pcna (proliferating cell nuclear antigen): marker via orthology, IEA based on PCNA (Hsa)
- Plaat3 (phospholipase A and acyltransferase 3): marker via orthology, IEA based on PLAAT3 (Hsa)
- Rnf4 (ring finger protein 4): marker via orthology, IEA based on RNF4 (Hsa)
- Sall4 (spalt-like transcription factor 4): marker via orthology, IEA based on SALL4 (Hsa)
- Stk11 (serine/threonine kinase 11): implicated via orthology, IEA based on STK11 (Hsa)
- Uchl5 (ubiquitin C-terminal hydrolase L5): marker, IEP PMID:24189580
- Xdh (xanthine dehydrogenase): implicated, IDA PMID:23769121

Further genes annotated to more specific terms (67):
Adamts16, Akp3, Alpi, Alpl, Alpp, Alx4, Anxa5, Ar, Bok, Brca2, C3, Casp2, Ccl2, Ccl5, Ccr5, Cd163, Cd86, Cfb, Chit1, Colec11, Dnaaf1, Esr1, Flg, Gata4, Gfer,
Ggt1, Gpx3, Gstp1, Hnrnph1, Hoxd13, Hsf1, Hspd1, Htra2, Igf1r, Igsf1, Il17a, Il17f, Il27, Il6r, Inha, Insl3, Kdm5a, Lta, Mbl2, Msx1, Myd88, Ngf, Nod2, Pecam1, Pink1,
RT1-Ba, RT1-Db1, RT1-Db2, Rxfp2, Serpina1, Slc11a1, Slco1b2, Sts, Syne2, Tap2, Tbx21, Tlr1, Tlr2, Tnf, Tp53, Tp63, Tp73

Disease: testicular disease
Pathological processes of the TESTIS.
Identifier: DOID:2519
Synonyms: disorder of testis; testicular diseases; testicular disorder; testis disorder
Parent terms: is a gonadal disease; is a male reproductive system disease
Child terms with annotated genes: IGSF1 deficiency syndrome (1); leprosy (20); cryptorchidism (25); atrophy of testis (1); spermatic cord torsion (2); orchitis (11); Testicular Neoplasms (10)
